GOBP_BRANCHED_CHAIN_AMINO_ACID_METABOLIC_PROCESS
Mus musculus, MSigDB 2026.2.Mm, GO biological process

branched-chain amino acid metabolic process

Exact source: GO:0009081

Members (27):
Hsd17b10 Dld Mcrip2 Aldh6a1 Ppm1k Bcat1 Dbt Mccc2 Bckdhb Hibch Hibadh Acad8 Echs1 Mccc1 Bckdk Dao Ivd Acadsb Hmgcl Auh Acat1 Bckdha Pcx Slc25a44 Hmgcll1
Bcat2 Glud1
